# Familial Myelofibrosis

Organism: Mus musculus
Source: Rat Genome Database disease ontology annotations
Evidence codes: IMP mutant phenotype; ISO sequence orthology

Genes annotated directly (4):
- Gata1 (GATA binding protein 1): IMP PMID:12149188
- Mpl (Mpl proto-oncogene, thrombopoietin receptor): ISO from ClinVar PMID:18769448
- Sh2b3 (SH2B adaptor protein 3): ISO from ClinVar PMID:25741868
- Vps45 (vacuolar protein sorting 45): ISO from CTD PMID:23599270

Further genes annotated to more specific terms (2):
Mpig6b, Rbsn

Identifier: DOID:9006561
Parent terms: is a myelofibrosis
Child terms with annotated genes: congenital myelofibrosis with anemia, neutropenia, developmental delay, and ocular abnormalities (1); Thrombocytopenia, Anemia, and Myelofibrosis (1)
